Drug Eruptions
Homo sapiens, Rat Genome Database disease ontology annotations

Adverse cutaneous reactions caused by ingestion, parenteral use, or local application of a drug. These may assume various morphologic patterns and produce various types of lesions.

Identifier: DOID:9005236
Synonyms: Dermatitis, Adverse Drug Reaction; Dermatitis Medicamentosa; Drug Eruption; Maculopapular Drug Eruption; Maculopapular Drug Eruptions; Maculopapular Exanthem
Parent terms: is a drug allergy; is a dermatitis
Child terms with annotated genes: Stevens-Johnson syndrome (47); erythema nodosum (9); Hand-Foot Syndrome (1); Serum Sickness (1); Drug Hypersensitivity Syndrome (14)
Evidence codes: EXP inferred from experiment; IAGP association of genotype and phenotype; ISO sequence orthology

Genes annotated directly (26):
- ALOX5 (arachidonate 5-lipoxygenase): EXP from CTD PMID:16502481
- APOA1 (apolipoprotein A1): EXP from CTD PMID:21055120
- APOC2 (apolipoprotein C2): EXP from CTD PMID:21055120
- APOC3 (apolipoprotein C3): EXP from CTD PMID:21055120
- BDNF (brain derived neurotrophic factor): ISO PMID:19904815
- C4B (complement C4B (Chido/Rodgers blood group)): EXP from CTD PMID:21055120
- CYP1A1 (cytochrome P450 family 1 subfamily A member 1): EXP from CTD PMID:19351467
- CYP2C19 (cytochrome P450 family 2 subfamily C member 19): susceptibility, IAGP PMID:23551241 | treatment, IAGP PMID:20941486
- CYP2E1 (cytochrome P450 family 2 subfamily E member 1): EXP from CTD PMID:19351467
- FCER1A (Fc epsilon receptor Ia): EXP from CTD PMID:16502481
- HLA-B (major histocompatibility complex, class I, B): EXP from CTD PMID:19712599
- HLA-DPB1 (major histocompatibility complex, class II, DP beta 1): EXP from CTD PMID:16502481
- HLA-DQA1 (major histocompatibility complex, class II, DQ alpha 1): susceptibility, IAGP PMID:16836882
- HLA-DQB1 (major histocompatibility complex, class II, DQ beta 1): EXP from CTD PMID:16502481
- IFNG (interferon gamma): EXP from CTD PMID:31150805
- IL17A (interleukin 17A): EXP from CTD PMID:31150805
- IL18 (interleukin 18): EXP from CTD PMID:18204966
- IL2 (interleukin 2): EXP from CTD PMID:31150805
- IL4 (interleukin 4): EXP from CTD PMID:19351467
- KNG1 (kininogen 1): EXP from CTD PMID:1371395
- MPO (myeloperoxidase): EXP from CTD PMID:18204966
- MTHFR (methylenetetrahydrofolate reductase): EXP from CTD PMID:14723717
- RELA (RELA proto-oncogene, NF-kB subunit): EXP from CTD PMID:31150805
- TAC1 (tachykinin precursor 1): EXP from CTD PMID:1371395
- TNF (tumor necrosis factor): EXP from CTD PMID:31150805
- TTR (transthyretin): EXP from CTD PMID:21055120

Further genes annotated to more specific terms (55):
ALB, APCS, C1QA, C1QB, C1QC, C3, CAV1, CELF2, CFB, CFHR1, CFP, CLU, COPS5, CRP, CSF3, CTNNB1, CUL1, CUL4A, DERL1, ELMO1, EP300, FBXO6, GSTM1, HLA-A, HLA-C,
HSPA1L, IFNA2, IL1B, IL1RN, KDR, LBP, LPA, LRG1, LTA, MIF, MIR18A, NEDD4, NFKBIZ, NOS2, NUCB1, ORM1, ORM2, PARP1, PML, PROS1, PSMB8, PSMC5, PTGER3, PTGIS, RB1,
RBX1, TNFRSF13B, VCP, VDR, VWF
